GO term: regulation of glutamate uptake involved in transmission of nerve impulse
Species: Rattus norvegicus
Database: Gene Ontology annotations
Description: Any process that modulates the frequency, rate or extent of the directed movement of L-glutamate into a neuron or glial cell.
Identifier: GO:0051946
Synonyms: regulation of glutamate reuptake; regulation of glutamate uptake involved in conduction of nerve impulse; regulation of L-glutamate reuptake; regulation of L-glutamate uptake during transmission of nerve impulse
Parent terms: is a regulation of L-glutamate import across plasma membrane; is a regulation of neurotransmitter uptake
Regulates: regulates glutamate reuptake
Child terms with annotated genes: positive regulation of glutamate uptake involved in transmission of nerve impulse (2)
Aspect: biological process
Evidence codes: ISO sequence orthology; ISS sequence or structural similarity

Genes annotated directly (1):
- Per2 (period circadian regulator 2): involved in, ISS; ISO

Further genes annotated to more specific terms (2):
Itgb1, Slc17a8
